Disease: Intestinal Carcinoid Tumors
Species: Homo sapiens
Database: Rat Genome Database disease ontology annotations
Identifier: DOID:9004109
Parent terms: is a Intestinal Neoplasms; is a Carcinoid Tumor
Evidence codes: IEP expression pattern

Genes annotated directly (1):
- NAP1L1 (nucleosome assembly protein 1 like 1): IEP PMID:16424981
